Organism: Candida tropicalis MYA-3404
Source: Gene Ontology annotations
Aspect: cellular component
Evidence codes: IEA electronic annotation

Genes annotated directly (3):
- CTRG_01393 (uncharacterized protein): part of, IEA
- VPS41 (Vps41p): part of, IEA
- YPT72 (Rab family GTPase): part of, IEA

GO term: HOPS complex
A multimeric protein complex that associates with the vacuolar membrane, late endosomal (multivesicular body) and lysosomal membranes. HOPS is a tethering complex involved in vesicle fusion.
Identifier: GO:0030897
Parent terms: is a membrane protein complex; is a vesicle tethering complex
